# GO0010159 specification of organ position

Organism: Mus musculus
Source: miEAA, miRWalk GO mature

microRNAs (6):
mmu-miR-20a-5p, mmu-miR-137-3p, mmu-miR-153-3p, mmu-miR-106b-5p, mmu-miR-17-5p, mmu-miR-363-3p
